Organism: Bos taurus
Source: Gene Ontology annotations
Aspect: molecular function
Evidence codes: IDA direct assay; IEA electronic annotation

Genes annotated directly (1):
- SLC14A1 (solute carrier family 14 member 1): enables, IDA PMID:22733730; IEA

GO term: urea channel activity
Enables the energy-independent facilitated diffusion of urea through a transmembrane aqueous pore or channel.
Identifier: GO:0015265
Parent terms: is a urea transmembrane transporter activity; is a channel activity
